# GLI1-17442700-MESC-mouse

Organism: Mus musculus (genes given as human orthologs)
Source: Harmonizome dataset ChEA Transcription Factor Binding Site Profiles
Set type: transcription factor binding site profile
Association: gene-transcription factor binding site profile associations from low-throughput or high-throughput transcription factor functional studies
Measurement: association by data aggregation

Genes (63):
CFTR TRPS1 SLC39A10 NPAS3 CDH7 ERC2 RGMA FHL1 NTNG2 HHIP HS6ST2 RAD51B IL6R ROBO2 SLC16A4 ENOX1 HUWE1 ASIC2 SLC10A2 GOPC PDE4B DCBLD1 KCND3 NKX2-3 LAMP3
ACKR1 CBFA2T2 CDH8 PRKCE EFL1 ASTN2 NT5C1B GRIPAP1 PRKN ADAM12 UBE2DNL GPC3 BNC2 MMUT UTRN NME6 PLEKHB1 TERF1 PITPNB FHIT ROR1 HMGN5 FAM3C PABPC5 RAI14
ADAMTSL1 UNC5D NCAM1 CSNK1G3 CDK14 GZMB C6 TENM2 BRINP3 PRKAG1 PHF21A PIGT ZSWIM2

Study: PMID:17442700
